abnormal tongue epithelium morphology
Mus musculus (genes given as human orthologs), Harmonizome dataset MGI Mouse Phenotype Associations 2023

any structural anomaly of the epithelial layer of the tongue (Mammalian Phenotype Ontology, MP_0000764)

Set type: phenotype
Association: gene-phenotype associations from phenotyping studies of knockout mice
Measurement: association by various assays depending on phenotype

Genes (16):
- KRT6C (keratin 6C)
- B9D2 (B9 domain containing 2)
- ST14 (ST14 transmembrane serine protease matriptase)
- TP63 (tumor protein p63)
- LAMB3 (laminin subunit beta 3)
- KRT13 (keratin 13)
- POU2AF2 (POU class 2 homeobox associating factor 2)
- NGFR (nerve growth factor receptor)
- KRT5 (keratin 5)
- KDF1 (keratinocyte differentiation factor 1)
- EGFR (epidermal growth factor receptor)
- ITGB4 (integrin subunit beta 4)
- KRT16 (keratin 16)
- KRT4 (keratin 4)
- KLF4 (KLF transcription factor 4)
- HOXC13 (homeobox C13)
